Organism: Mus musculus
Source: Mouse Genome Informatics, Mammalian Phenotype annotations of single-gene genotypes

Genes whose perturbation gives this phenotype (4):
- Higd1c (HIG1 domain family, member 1C): Higd1c<em2Chaa>/Higd1c<em2Chaa> PMID:36255054
- Or51e2 (olfactory receptor family 51 subfamily E member 2): Or51e2<tm1Mom>/Or51e2<tm1Mom> PMID:26560302
- P2rx2 (purinergic receptor P2X, ligand-gated ion channel, 2): P2rx2<tm1Ckn>/P2rx2<tm1Ckn> PMID:14672995
- Sdhd (succinate dehydrogenase complex, subunit D, integral membrane protein): Sdhd<tm1Jlob>/Sdhd<+> PMID:15572694

Further genes annotated to more specific terms (1):
Epas1

Phenotype: abnormal carotid body physiology
any functional anomaly in a small epithelioid structure consisting of a small cluster of chemoreceptive and supporting cells located near the bifurcation of the common carotid artery that serves as a chemoreceptive organ that senses the pH, carbon dioxide, and oxygen concentrations in the blood and plays a crucial role in their homeostatic control
Identifier: MP:0003438
Parent terms: is a abnormal blood vessel physiology
Child terms with annotated genes: abnormal type I cell of carotid body physiology (3)
